SSA1 (Saccharomyces cerevisiae): relations recorded in curated interaction databases

SSA1 interacts with AAC1 (IntAct) [PMID 19536198]; AAR2 (IntAct) [PMID 19536198]; ABP1 (IntAct) [PMID 23217712]; ACE2 (IntAct) [PMID 19536198]; ACO1 (IntAct) [PMID 19536198]; ADA2 (IntAct/BioGRID) [PMID 19536198, 21734642]; ADH1 (IntAct) [PMID 16284124, 23217712]; ADH3 (IntAct/BioGRID) [PMID 19536198, 23217712, 26217697]; ADH4 (IntAct) [PMID 19536198]; ADH6 (IntAct) [PMID 19536198]; ADH7 (BioGRID) [PMID 22940862]; AIM2 (IntAct) [PMID 19536198]; ALG1 (BioGRID) [PMID 22940862]; ALG11 (IntAct) [PMID 19536198]; ALG12 (IntAct) [PMID 19536198]; ALG13 (IntAct) [PMID 19536198]; ALG14 (IntAct) [PMID 19536198]; ALG3 (IntAct) [PMID 19536198]; ALG5 (IntAct) [PMID 19536198]; AMD1 (BioGRID) [PMID 26217697]; AMN1 (IntAct) [PMID 19536198]; ANT1 (BioGRID) [PMID 22940862]; ARF1 (IntAct/BioGRID) [PMID 19536198, 22940862]; ARF2 (IntAct) [PMID 19536198]; ARG1 (IntAct) [PMID 19536198].
SSA1 interacts with ARG2 (IntAct) [PMID 19536198]; ARL1 (IntAct) [PMID 19536198]; ARL3 (IntAct) [PMID 19536198]; ARP1 (IntAct) [PMID 19536198]; ART5 (IntAct) [PMID 17559233, 19536198]; ATF1 (IntAct) [PMID 19536198]; ATF2 (IntAct) [PMID 19536198]; ATG12 (IntAct) [PMID 19536198]; ATG13 (IntAct) [PMID 17559233, 19536198]; ATG14 (IntAct) [PMID 19536198]; ATG3 (IntAct) [PMID 16429126, 19536198]; ATG5 (IntAct) [PMID 19536198]; ATP5 (IntAct) [PMID 23217712]; AVL9 (IntAct) [PMID 19536198]; AZF1 (IntAct) [PMID 19536198]; BAT1 (IntAct) [PMID 19536198]; BAT2 (IntAct) [PMID 16429126, 19536198]; BCD1 (IntAct) [PMID 19536198]; BDH1 (IntAct/BioGRID) [PMID 19536198, 26217697]; BDH2 (IntAct) [PMID 19536198]; BDP1 (IntAct) [PMID 19536198]; BRF1 (IntAct) [PMID 19536198]; BTS1 (IntAct) [PMID 19536198]; BUB1 (IntAct) [PMID 19536198]; BUD13 (IntAct) [PMID 19536198].
SSA1 interacts with CAP2 (IntAct) [PMID 19536198]; CBP2 (IntAct) [PMID 19536198]; CBR1 (IntAct/BioGRID) [PMID 19536198]; CCA1 (IntAct) [PMID 19536198]; CCL1 (IntAct) [PMID 19536198]; CCR4 (IntAct) [PMID 19536198]; CCT2 (IntAct) [PMID 19536198, 23217712]; CCT3 (IntAct) [PMID 19536198, 23217712]; CCT4 (IntAct) [PMID 19536198, 23217712]; CCT5 (IntAct/BioGRID) [PMID 19536198]; CCT6 (IntAct/BioGRID) [PMID 18511909, 19536198]; CCT7 (IntAct) [PMID 23217712]; CCT8 (IntAct) [PMID 19536198, 23217712]; CDC10 (IntAct) [PMID 19536198]; CDC16 (IntAct) [PMID 19536198]; CDC21 (IntAct) [PMID 16429126, 19536198]; CDC25 (IntAct/BioGRID) [PMID 10094633, 17559233]; CDC26 (IntAct) [PMID 19536198]; CDC34 (IntAct) [PMID 19536198]; CDC37 (IntAct/BioGRID) [PMID 19536198]; CDC40 (IntAct) [PMID 19536198]; CDC42 (IntAct) [PMID 19536198]; CDC7 (IntAct) [PMID 19536198]; CDC73 (IntAct/BioGRID) [PMID 16429126, 19536198]; CDH1 (IntAct) [PMID 17559233, 19536198].
SSA1 interacts with CHC1 (IntAct/BioGRID) [PMID 19536198, 23217712]; CHD1 (IntAct) [PMID 19536198]; CIR1 (IntAct) [PMID 19536198]; CKS1 (IntAct) [PMID 19536198]; CLG1 (IntAct/BioGRID) [PMID 23217712]; CLN2 (IntAct) [PMID 19536198]; CLN3 (IntAct/BioGRID) [PMID 19536198, 23217712]; CLP1 (IntAct) [PMID 16429126]; CMC1 (IntAct) [PMID 19536198]; CNA1 (IntAct) [PMID 19536198]; COA3 (IntAct) [PMID 19536198]; COG4 (IntAct) [PMID 16429126, 19536198]; COG5 (IntAct) [PMID 19536198]; COG6 (IntAct) [PMID 19536198]; COG7 (IntAct) [PMID 19536198]; COG8 (IntAct) [PMID 19536198]; COQ2 (IntAct) [PMID 19536198]; COQ3 (BioGRID) [PMID 22940862, 25631044]; COQ5 (BioGRID) [PMID 26217697]; COQ9 (IntAct) [PMID 19536198]; COX15 (IntAct) [PMID 16429126]; COX20 (BioGRID) [PMID 27550809]; CPA1 (IntAct) [PMID 19536198]; CPS1 (IntAct) [PMID 23217712]; CST6 (IntAct) [PMID 19536198].
SSA1 interacts with CST9 (IntAct) [PMID 19536198]; CTR9 (IntAct) [PMID 19536198]; CTS1 (IntAct) [PMID 19536198]; CUL3 (IntAct) [PMID 19536198]; CWC15 (BioGRID) [PMID 26217697]; CWC22 (IntAct) [PMID 19536198]; CWC25 (IntAct) [PMID 19536198]; CWC27 (IntAct) [PMID 19536198]; CWH43 (IntAct) [PMID 19536198]; CYC1 (IntAct) [PMID 16284124]; DAD1 (IntAct) [PMID 19536198]; DAT1 (IntAct) [PMID 19536198]; DBF4 (IntAct) [PMID 19536198]; DCP1 (IntAct/BioGRID) [PMID 10523645, 19536198]; DCP2 (IntAct) [PMID 19536198]; DDI2 (IntAct) [PMID 19536198]; DDR2 (IntAct) [PMID 19536198]; DEF1 (IntAct/BioGRID) [PMID 19536198, 26217697]; DET1 (BioGRID) [PMID 26217697]; DIA4 (IntAct) [PMID 19536198]; DIS3 (IntAct/BioGRID) [PMID 19536198]; DNM1 (IntAct) [PMID 19536198]; DPH1 (IntAct) [PMID 16429126, 19536198]; DPH2 (IntAct) [PMID 19536198]; DPH5 (IntAct) [PMID 19536198].
SSA1 interacts with DPH6 (IntAct) [PMID 19536198]; DPM1 (BioGRID) [PMID 22940862]; DSN1 (IntAct/BioGRID) [PMID 19536198, 21107429]; EAF1 (IntAct/BioGRID) [PMID 19536198]; ECI1 (IntAct) [PMID 19536198]; ECM2 (IntAct) [PMID 19536198]; EDC3 (IntAct) [PMID 19536198]; EHD3 (IntAct) [PMID 19536198]; ELF1 (IntAct) [PMID 19536198]; ELP3 (IntAct) [PMID 19536198]; ELP4 (IntAct) [PMID 19536198]; ELP6 (IntAct) [PMID 19536198]; EMC2 (IntAct) [PMID 23217712]; ENO1 (IntAct) [PMID 16284124, 19536198, 23217712]; ENO2 (IntAct) [PMID 16284124, 19536198, 23217712]; ENT2 (IntAct) [PMID 19536198, 23217712]; EPT1 (IntAct) [PMID 19536198]; ESF1 (IntAct/BioGRID) [PMID 19536198, 26217697]; EXO1 (IntAct) [PMID 19536198]; FAR1 (IntAct) [PMID 19536198]; FAS1 (IntAct) [PMID 16429126]; FBP1 (IntAct/BioGRID) [PMID 19536198, 20513352]; FHL1 (IntAct) [PMID 19536198]; FIG4 (IntAct) [PMID 19536198]; FKH2 (IntAct) [PMID 19536198].
SSA1 interacts with FMO1 (IntAct) [PMID 19536198]; FPR1 (IntAct) [PMID 16284124, 19536198]; FPR2 (IntAct) [PMID 19536198]; FPR3 (IntAct/BioGRID) [PMID 19536198, 23217712, 26217697]; FTH1 (IntAct) [PMID 19536198]; GAD1 (IntAct) [PMID 23217712]; GAS1 (IntAct) [PMID 23217712]; GAS2 (BioGRID) [PMID 22940862]; GAS5 (IntAct) [PMID 19536198]; GBP2 (IntAct) [PMID 19536198, 23217712]; GCN1 (IntAct/BioGRID) [PMID 19536198, 22940862, 23217712]; GDE1 (IntAct/BioGRID) [PMID 19536198]; GET4 (IntAct/BioGRID) [PMID 16429126, 19536198, 20850366, 23217712]; GGA1 (IntAct) [PMID 16429126]; GGA2 (IntAct/BioGRID) [PMID 16429126, 19536198, 22940862]; GNT1 (IntAct) [PMID 19536198]; GON7 (IntAct) [PMID 19536198]; GPD2 (IntAct) [PMID 19536198]; GPN2 (IntAct) [PMID 19536198]; GPR1 (IntAct) [PMID 19536198]; GSH1 (IntAct) [PMID 19536198]; GUK1 (IntAct) [PMID 19536198]; HAP2 (IntAct/BioGRID) [PMID 11689685, 15102838, 16429126, 19536198]; HAS1 (IntAct) [PMID 19536198]; HAT1 (IntAct/BioGRID) [PMID 19536198].
SSA1 interacts with HES1 (IntAct) [PMID 19536198]; HFM1 (IntAct) [PMID 19536198]; HIP1 (IntAct) [PMID 19536198]; HLR1 (IntAct) [PMID 17559233]; HPF1 (IntAct) [PMID 19536198]; HRP1 (IntAct/BioGRID) [PMID 23217712, 26217697]; HSF1 (BioGRID) [PMID 27831465]; IDH2 (IntAct/BioGRID) [PMID 16429126, 19536198]; IDI1 (IntAct) [PMID 19536198]; IMD2 (IntAct) [PMID 19536198]; IMD3 (IntAct) [PMID 19536198]; IMD4 (IntAct) [PMID 16429126, 19536198]; IMP4 (BioGRID) [PMID 26217697]; INO80 (IntAct) [PMID 19536198]; ISM1 (IntAct) [PMID 19536198]; IST1 (IntAct) [PMID 16429126]; KRI1 (IntAct/BioGRID) [PMID 19536198, 26217697]; KTI12 (IntAct) [PMID 19536198]; KXD1 (IntAct) [PMID 19536198]; LAG2 (IntAct) [PMID 19536198]; LAP3 (IntAct) [PMID 19536198]; LEO1 (IntAct) [PMID 19536198]; LEU1 (IntAct) [PMID 16284124, 19536198]; LRE1 (IntAct) [PMID 17559233, 19536198]; LSG1 (IntAct) [PMID 19536198].
SSA1 interacts with LSM1 (IntAct/BioGRID) [PMID 16429126, 23222640]; LSM12 (IntAct) [PMID 19536198, 23217712]; LSM2 (IntAct) [PMID 19536198]; LSM3 (IntAct) [PMID 19536198]; LSM4 (IntAct) [PMID 19536198]; LSM6 (IntAct) [PMID 19536198]; LSM8 (IntAct) [PMID 19536198]; LSP1 (IntAct/BioGRID) [PMID 17559233, 19536198]; MAF1 (IntAct) [PMID 17559233, 19536198]; MAP2 (IntAct) [PMID 19536198]; MCM10 (IntAct) [PMID 17559233, 19536198]; MCM2 (IntAct/BioGRID) [PMID 19536198]; MCM3 (IntAct) [PMID 19536198]; MCM5 (IntAct) [PMID 19536198]; MDG1 (IntAct) [PMID 16429126]; MDH2 (IntAct) [PMID 19536198, 23217712]; MDM1 (BioGRID) [PMID 22940862]; MED1 (IntAct) [PMID 19536198]; MED7 (IntAct) [PMID 16429126, 19536198]; MED8 (IntAct) [PMID 19536198]; MHP1 (IntAct) [PMID 17559233, 19536198]; MID1 (BioGRID) [PMID 27935186]; MKS1 (IntAct) [PMID 17559233, 19536198]; MLC1 (IntAct) [PMID 19536198]; MLH1 (IntAct/BioGRID) [PMID 11237696, 19536198].
SSA1 interacts with MON2 (IntAct) [PMID 19536198, 23217712]; MPC2 (IntAct) [PMID 19536198]; MPD2 (IntAct) [PMID 19536198]; MRE11 (IntAct) [PMID 19536198]; MRP1 (IntAct) [PMID 16429126]; MRPL11 (IntAct) [PMID 19536198]; MRPL24 (IntAct) [PMID 19536198]; MRPL28 (IntAct) [PMID 19536198]; MRPL33 (IntAct) [PMID 19536198]; MRPL50 (IntAct) [PMID 19536198]; MRPS28 (IntAct/BioGRID) [PMID 19536198]; MRPS35 (IntAct) [PMID 16429126]; MRPS5 (IntAct/BioGRID) [PMID 19536198]; MRS2 (IntAct) [PMID 19536198]; MRT4 (IntAct) [PMID 19536198]; MRX11 (IntAct) [PMID 19536198]; MRX4 (IntAct) [PMID 19536198]; MRX6 (IntAct) [PMID 19536198]; MRX7 (IntAct) [PMID 19536198]; MSH2 (IntAct) [PMID 16429126]; MSI1 (IntAct) [PMID 19536198]; MSL1 (IntAct) [PMID 19536198]; MSS51 (IntAct) [PMID 19536198]; MTC1 (IntAct) [PMID 19536198]; MTF1 (IntAct) [PMID 19536198].
SSA1 interacts with MTG2 (IntAct) [PMID 19536198]; MTH1 (IntAct) [PMID 19536198]; MTL1 (IntAct) [PMID 19536198]; MUS81 (IntAct) [PMID 19536198]; NAB2 (IntAct/BioGRID) [PMID 19536198, 19840948]; NAF1 (IntAct/BioGRID) [PMID 14690591, 15798213]; NAT2 (BioGRID) [PMID 22940862]; NAT5 (IntAct) [PMID 19536198]; NDC80 (IntAct/BioGRID) [PMID 19536198, 22908312]; NDE1 (IntAct) [PMID 19536198]; NET1 (IntAct/BioGRID) [PMID 19536198, 26217697]; NFS1 (IntAct) [PMID 19536198]; NIP7 (IntAct) [PMID 19536198]; NMD3 (BioGRID) [PMID 28112732]; NMT1 (IntAct) [PMID 19536198]; NOB1 (IntAct/BioGRID) [PMID 19536198, 26217697]; NOC4 (IntAct) [PMID 19536198]; NOP14 (IntAct) [PMID 19536198]; NOP2 (IntAct) [PMID 19536198]; NOP53 (IntAct) [PMID 19536198]; NOP56 (IntAct/BioGRID) [PMID 23217712, 26217697]; NOP58 (IntAct) [PMID 19536198]; NOT3 (IntAct) [PMID 19536198, 23217712]; NPC2 (IntAct) [PMID 19536198]; NPR1 (IntAct/BioGRID) [PMID 17559233, 19536198, 26217697].
SSA1 interacts with NPR2 (IntAct) [PMID 19536198]; NPT1 (IntAct) [PMID 19536198]; NRD1 (IntAct) [PMID 19536198]; NRG1 (IntAct) [PMID 19536198]; NRG2 (IntAct) [PMID 19536198]; NSA2 (BioGRID) [PMID 26217697]; NSG1 (BioGRID) [PMID 22940862]; NSG2 (IntAct) [PMID 19536198]; NSL1 (IntAct/BioGRID) [PMID 14565975, 19536198]; NUP133 (IntAct) [PMID 16429126]; NUP188 (IntAct) [PMID 16429126, 19536198]; OCA2 (IntAct) [PMID 19536198]; OCA5 (IntAct) [PMID 19536198]; OGG1 (IntAct) [PMID 19536198]; OLA1 (IntAct/BioGRID) [PMID 16284124, 19536198, 23217712, 26217697]; OMA1 (IntAct) [PMID 19536198]; ORC1 (IntAct) [PMID 19536198]; ORC2 (IntAct) [PMID 19536198]; ORC4 (IntAct) [PMID 19536198]; ORC5 (IntAct) [PMID 19536198]; ORC6 (IntAct) [PMID 19536198]; ORM1 (IntAct/BioGRID) [PMID 19536198, 22940862]; ORM2 (BioGRID) [PMID 22940862]; PAB1 (IntAct/BioGRID) [PMID 11279042, 16284124, 23217712, 26217697]; PAF1 (IntAct) [PMID 19536198].
SSA1 interacts with PAN3 (IntAct) [PMID 16429126, 19536198]; PCK1 (IntAct) [PMID 19536198]; PDB1 (IntAct) [PMID 23217712]; PDX1 (IntAct) [PMID 19536198, 23217712]; PEF1 (IntAct) [PMID 17559233]; PER1 (BioGRID) [PMID 22940862]; PET112 (IntAct) [PMID 19536198]; PEX13 (BioGRID) [PMID 22940862]; PEX14 (IntAct) [PMID 19536198]; PEX5 (IntAct) [PMID 19536198]; PEX7 (IntAct) [PMID 19536198]; PGA3 (IntAct) [PMID 19536198]; PGK1 (IntAct/BioGRID) [PMID 16284124, 19536198, 23217712, 23928302]; PGM1 (IntAct) [PMID 19536198]; PIM1 (IntAct) [PMID 19536198]; PIN4 (IntAct) [PMID 23217712]; PKP1 (IntAct) [PMID 19536198]; PLC1 (IntAct) [PMID 19536198]; PMP2 (BioGRID) [PMID 22940862]; POP1 (IntAct) [PMID 19536198]; POP2 (IntAct) [PMID 19536198]; PPA2 (IntAct) [PMID 23217712]; PPT1 (IntAct) [PMID 16429126, 19536198]; PRB1 (IntAct/BioGRID) [PMID 19536198, 22940862, 23217712, 26217697]; PRC1 (IntAct) [PMID 19536198].
SSA1 interacts with PRP19 (IntAct/BioGRID) [PMID 11804584, 16429126, 19536198]; PSD2 (IntAct) [PMID 19536198]; PTH2 (IntAct/BioGRID) [PMID 19536198]; PTK1 (IntAct) [PMID 17559233]; PTK2 (IntAct/BioGRID) [PMID 17559233, 19536198, 26217697]; PUS7 (IntAct) [PMID 16429126]; PWP1 (IntAct/BioGRID) [PMID 19536198, 26217697]; PWP2 (IntAct) [PMID 16429126, 19536198]; RAD1 (IntAct) [PMID 19536198]; RAD17 (IntAct) [PMID 19536198]; RAD18 (IntAct) [PMID 19536198]; RAD2 (IntAct) [PMID 19536198]; RAD50 (IntAct) [PMID 19536198]; RAD51 (IntAct) [PMID 19536198]; RAD53 (IntAct) [PMID 19536198]; RAD54 (IntAct) [PMID 19536198]; RAD9 (IntAct) [PMID 16429126]; RAI1 (IntAct) [PMID 17559233, 19536198]; RAX2 (IntAct/BioGRID) [PMID 19536198, 22940862]; RBL2 (IntAct) [PMID 17559233]; RCL1 (BioGRID) [PMID 26217697]; RCN1 (IntAct) [PMID 19536198]; RCN2 (IntAct) [PMID 17559233]; REV1 (BioGRID) [PMID 28180291]; RFC1 (IntAct) [PMID 19536198].
SSA1 interacts with RFC2 (IntAct) [PMID 19536198]; RFC5 (IntAct) [PMID 19536198]; RFX1 (IntAct) [PMID 16429126, 19536198]; RGP1 (IntAct) [PMID 19536198]; RIC1 (IntAct) [PMID 19536198]; RIF1 (IntAct) [PMID 19536198]; RIT1 (IntAct) [PMID 19536198]; RMD1 (IntAct) [PMID 19536198]; RMI1 (IntAct) [PMID 19536198]; RNR1 (IntAct) [PMID 19536198]; RNR2 (IntAct/BioGRID) [PMID 16429126, 19536198, 26217697]; RNR4 (IntAct/BioGRID) [PMID 19536198, 23217712, 26217697]; ROD1 (IntAct) [PMID 17559233, 19536198]; ROM1 (IntAct) [PMID 19536198]; RPF1 (IntAct) [PMID 19536198]; RPF2 (IntAct/BioGRID) [PMID 19536198, 21926967]; RPL10 (IntAct/BioGRID) [PMID 23217712, 26217697]; RPL13A (IntAct) [PMID 16284124, 23217712]; RPL18A (BioGRID) [PMID 26217697]; RPL23A (IntAct) [PMID 16429126]; RPL3 (IntAct) [PMID 19536198, 23217712]; RPL30 (IntAct) [PMID 19536198]; RPL5 (IntAct/BioGRID) [PMID 16284124, 23217712, 26217697]; RPL7A (IntAct/BioGRID) [PMID 23217712, 26217697]; RPN1 (IntAct/BioGRID) [PMID 16284124, 19536198, 22940862].
SSA1 interacts with RPN2 (IntAct/BioGRID) [PMID 16284124, 19536198, 22940862, 23217712]; RPS13 (IntAct/BioGRID) [PMID 16429126, 26217697]; RPS2 (IntAct) [PMID 16284124]; RPS27A (IntAct) [PMID 16284124, 19536198]; RPS3 (IntAct/BioGRID) [PMID 17559233, 19536198, 23217712, 26217697]; RPS5 (IntAct) [PMID 23217712]; RRN3 (IntAct) [PMID 16429126, 19536198]; RRP12 (IntAct/BioGRID) [PMID 19536198]; RRP36 (IntAct) [PMID 19536198]; RRP8 (IntAct/BioGRID) [PMID 19536198]; RRP9 (IntAct) [PMID 19536198]; RTN1 (IntAct/BioGRID) [PMID 16429126, 19536198, 22940862, 23217712, 26217697]; RTP1 (IntAct) [PMID 19536198]; SAE2 (IntAct/BioGRID) [PMID 16429126, 19536198]; SAP1 (IntAct) [PMID 17559233]; SAP30 (IntAct) [PMID 19536198]; SEC13 (IntAct) [PMID 19536198, 23217712]; SEC63 (IntAct/BioGRID) [PMID 19536198, 22940862]; SEM1 (IntAct) [PMID 16284124, 19536198]; SEN1 (IntAct) [PMID 16429126, 19536198]; SFI1 (IntAct) [PMID 19536198]; SGM1 (IntAct) [PMID 19536198]; SGO1 (IntAct) [PMID 19536198]; SHC1 (IntAct) [PMID 19536198]; SHQ1 (IntAct) [PMID 19536198].
SSA1 interacts with SIL1 (BioGRID) [PMID 12052876]; SIM1 (IntAct) [PMID 19536198]; SKP1 (IntAct/BioGRID) [PMID 16432255, 18949821, 23217712]; SKP2 (IntAct) [PMID 19536198]; SLU7 (IntAct) [PMID 19536198]; SLX4 (IntAct) [PMID 17559233, 19536198]; SMC2 (IntAct/BioGRID) [PMID 19536198]; SMC5 (IntAct) [PMID 19536198]; SMC6 (IntAct) [PMID 19536198]; SML1 (IntAct) [PMID 19536198]; SND1 (IntAct) [PMID 17559233, 19536198]; SNF8 (IntAct/BioGRID) [PMID 19536198]; SNT1 (IntAct) [PMID 17559233, 19536198]; SOD1 (IntAct) [PMID 19536198]; SOD2 (IntAct) [PMID 19536198]; SPC24 (IntAct) [PMID 19536198]; SPG4 (IntAct) [PMID 19536198]; SPP1 (IntAct) [PMID 19536198]; SRC1 (IntAct) [PMID 19536198]; SRP14 (IntAct) [PMID 19536198]; SRP68 (IntAct) [PMID 19536198]; SSA2 (IntAct/BioGRID) [PMID 16219770, 16284124, 16429126, 17559233, 19536198, 21307595]; STN1 (IntAct) [PMID 19536198]; STP1 (IntAct) [PMID 19536198]; SUB1 (IntAct) [PMID 19536198].
SSA1 interacts with SWI5 (IntAct) [PMID 19536198]; SWT1 (IntAct) [PMID 19536198]; SYF2 (IntAct) [PMID 19536198]; SYT1 (IntAct/BioGRID) [PMID 17559233, 19536198, 22940862]; TAF1 (IntAct) [PMID 19536198]; TAF12 (IntAct) [PMID 19536198, 21734642]; TAF13 (IntAct) [PMID 19536198]; TAF5 (IntAct/BioGRID) [PMID 19536198, 21734642]; TAF7 (IntAct) [PMID 19536198]; TAF8 (IntAct) [PMID 19536198]; TAF9 (IntAct) [PMID 19536198, 21734642]; TAL1 (IntAct) [PMID 16284124, 16429126, 19536198]; TAN1 (IntAct) [PMID 19536198]; TCP1 (IntAct) [PMID 19536198]; TDP1 (IntAct) [PMID 19536198]; TIF1 (IntAct/BioGRID) [PMID 16284124, 19536198, 26217697]; TMC1 (IntAct) [PMID 19536198]; TOM1 (IntAct/BioGRID) [PMID 19536198, 27552055]; TOP1 (IntAct/BioGRID) [PMID 19536198]; TOP2 (IntAct) [PMID 16429126, 19536198]; TPI1 (IntAct) [PMID 19536198, 23217712]; TPK1 (IntAct) [PMID 19536198]; TPS2 (IntAct) [PMID 19536198, 23217712]; TRA1 (IntAct) [PMID 19536198]; TRK1 (IntAct) [PMID 19536198].
SSA1 interacts with TRL1 (IntAct) [PMID 19536198]; TRM1 (IntAct) [PMID 19536198]; TRP2 (IntAct) [PMID 23217712]; TRP3 (IntAct/BioGRID) [PMID 19536198, 23217712, 26217697]; TRR1 (IntAct) [PMID 19536198]; TRR2 (IntAct) [PMID 19536198]; TSR1 (IntAct/BioGRID) [PMID 19536198, 26217697]; TSR3 (IntAct) [PMID 19536198]; TTI1 (IntAct) [PMID 19536198]; TTI2 (IntAct) [PMID 19536198]; TYW1 (IntAct) [PMID 19536198]; UBA1 (IntAct) [PMID 19536198]; UBP1 (IntAct/BioGRID) [PMID 16429126, 19536198, 26217697]; UBR1 (IntAct/BioGRID) [PMID 19536198, 23217712, 23341891]; UBR2 (IntAct) [PMID 19536198]; UGP1 (IntAct/BioGRID) [PMID 16429126, 19536198, 23217712, 26217697]; URB1 (IntAct/BioGRID) [PMID 16429126, 19536198]; URB2 (IntAct) [PMID 19536198]; URM1 (IntAct) [PMID 19536198]; USB1 (IntAct) [PMID 19536198]; USO1 (IntAct/BioGRID) [PMID 19536198, 22940862]; UTP15 (IntAct) [PMID 19536198]; UTP18 (IntAct) [PMID 19536198]; UTP20 (IntAct) [PMID 19536198]; UTP23 (IntAct) [PMID 19536198].
SSA1 interacts with UTP4 (IntAct/BioGRID) [PMID 19536198]; UTP6 (IntAct) [PMID 16429126, 17559233, 19536198]; VAC14 (IntAct/BioGRID) [PMID 19536198, 22940862]; VMA21 (BioGRID) [PMID 22940862]; VPS29 (IntAct) [PMID 19536198]; VPS35 (BioGRID) [PMID 22940862]; VPS52 (IntAct/BioGRID) [PMID 19536198, 22940862]; VPS53 (IntAct) [PMID 19536198]; VPS54 (IntAct/BioGRID) [PMID 16429126, 19536198, 22940862]; VPS72 (IntAct) [PMID 19536198]; VPS8 (IntAct) [PMID 16429126, 19536198]; XBP1 (IntAct) [PMID 17559233, 19536198]; XRN1 (IntAct/BioGRID) [PMID 19536198, 23217712, 26217697]; YAP1 (IntAct) [PMID 16429126, 19536198]; ZPR1 (IntAct) [PMID 19536198, 23217712].
SSA1 is in a complex with HAP2 (IntAct) [PMID 11689685, 14681455]; SSA2 (IntAct) [PMID 11689685, 14681455].